GO term: alpha-beta T cell proliferation
Species: Mus musculus
Database: Gene Ontology annotations
Description: The expansion of an alpha-beta T cell population by cell division.
Identifier: GO:0046633
Synonyms: alpha-beta T lymphocyte proliferation; alpha-beta T-cell proliferation; alpha-beta T-lymphocyte proliferation
Parent terms: is a T cell proliferation; is a alpha-beta T cell activation
Child terms with annotated genes: NK T cell proliferation (3); CD4-positive, alpha-beta T cell proliferation (1); CD8-positive, alpha-beta T cell proliferation (1)
Aspect: biological process
Evidence codes: IMP mutant phenotype

Genes annotated directly (1):
- Dock2 (dedicator of cyto-kinesis 2): acts upstream of or within, IMP PMID:12871644

Further genes annotated to more specific terms (4):
- Elf4 (E74 like ETS transcription factor 4)
- Il15 (interleukin 15)
- Lilrb4a (leukocyte immunoglobulin-like receptor, subfamily B, member 4A)
- Myc (Myc proto-oncogene, bHLH transcription factor)
